ventilation
Homo sapiens, Harmonizome dataset GeneRIF Biological Term Annotations

Set type: biological term
Association: gene-biological term associations from literature-supported statements describing functions of genes
Measurement: association by literature curation

Genes (25):
- MYLK (myosin light chain kinase)
- MMP9 (matrix metallopeptidase 9)
- SERPINE1 (serpin family E member 1)
- VEGFA (vascular endothelial growth factor A)
- MMP8 (matrix metallopeptidase 8)
- PTGS2 (prostaglandin-endoperoxide synthase 2)
- PHOX2B (paired like homeobox 2B)
- BCHE (butyrylcholinesterase)
- VASP (vasodilator stimulated phosphoprotein)
- NPPB (natriuretic peptide B)
- AGER (advanced glycosylation end-product specific receptor)
- ACE (angiotensin I converting enzyme)
- AREG (amphiregulin)
- CXCL8 (C-X-C motif chemokine ligand 8)
- NFE2L2 (NFE2 like bZIP transcription factor 2)
- PTX3 (pentraxin 3)
- IRAK1 (interleukin 1 receptor associated kinase 1)
- IL4 (interleukin 4)
- CXCL10 (C-X-C motif chemokine ligand 10)
- FCN1 (ficolin 1)
- EPO (erythropoietin)
- IL6 (interleukin 6)
- S100A12 (S100 calcium binding protein A12)
- IFNG (interferon gamma)
- SFTPB (surfactant protein B)
